oxidoreductase activity, acting on a sulfur group of donors, disulfide as acceptor
Xenopus tropicalis, Gene Ontology annotations

Catalysis of an oxidation-reduction (redox) reaction in which a sulfur-containing group acts as a hydrogen or electron donor and reduces disulfide.

Identifier: GO:0016671
Synonyms: oxidoreductase activity, acting on sulphur group of donors, disulphide as acceptor
Parent terms: is a oxidoreductase activity, acting on a sulfur group of donors
Child terms with annotated genes: peptide-methionine (S)-S-oxide reductase activity (2); protein-disulfide reductase (glutathione) activity (1); peptide-methionine (R)-S-oxide reductase activity (3); L-methionine (S)-S-oxide reductase activity (2); L-methionine (R)-S-oxide reductase activity (3)
Aspect: molecular function
Evidence codes: IBA biological aspect of ancestor; IEA electronic annotation

Genes annotated directly (4):
- dnajc10 (DnaJ heat shock protein family (Hsp40) member C10): enables, IEA; IBA
- ifi30 (interferon, gamma-inducible protein 30): enables, IEA
- msrb2 (methionine sulfoxide reductase B2): enables, IEA
- msrb3 (methionine sulfoxide reductase B3): enables, IEA

Further genes annotated to more specific terms (4):
msrb1, txndc12, msra.2, msra
